GLI4
Homo sapiens, miEAA, NPInter mature

microRNAs (7):
- hsa-miR-423-5p
- hsa-miR-139-3p
- hsa-miR-185-3p
- hsa-miR-3184-3p
- hsa-miR-1251-5p
- hsa-miR-4644
- hsa-miR-4306
